# wg

Organism: Drosophila melanogaster
Source: FlyEnrichr library GO Biological Process 2018
Set type: genes annotated to a Gene Ontology biological process

Genes (13):
Caf1-55, CG33172, crb, Csk, Cyt-b5, fz, fz2, grh, htl, msl-3, Ras85D, slmb, Snr1
